Gene list: 15930340-Table1
Species: Homo sapiens
Database: Harmonizome dataset GeneSigDB Published Gene Signatures
Study: PMID:15930340
Link: http://genesigdb.org/genesigdb/signaturedetail.jsp?signatureId=15930340-Table1
Set type: PubMedID
Association: gene-PubMedID associations by PubMedID of publication reporting gene signature
Measurement: association by data aggregation

Genes (42):
AGR2 ASRGL1 ATP8B2 CD44 CEACAM1 CRABP2 CYP39A1 CYP4X1 DEPDC1 DLX5 EGFL6 ELAPOR1 ELF5 EPHB2 FOXA2 GAD1 GCNT3 HGD IGF2 IL20RA LRCH2 LRRN1 MSX2 NDC80 NPDC1
NR3C1 NT5E PLA2G4A PLAG1 PLPP2 RASSF6 SCGB2A2 SFN SLC26A2 SLC38A1 ST8SIA4 TFF3 TMC5 TMEFF1 TRPC1 TTK UCHL1
